# PMC3078450__F5

Organism: Homo sapiens
Source: Harmonizome dataset PFOCR Pathway Figure Associations 2024
Set type: pathway
Association: protein-pathway associations extracted from figures in published literature
Measurement: association by literature curation

Network annotation of genes differentially expressed according to the CD133 status in HT-29 using ingenuity pathway analyses (Pathway Figure Optical Character Recognition, )

Genes (11):
FGFR3, TNC, CTNNB1, FGFR1, BMI1, APC, WNT3A, CDKN2A, JAG1, PAXIP1, IL13

Study: PMC3078450
Link: https://pfocr.wikipathways.org/figures/PMC3078450__F5.html
